Organism: Homo sapiens
Source: CellMarker 2.0
Tissue: Thyroid
Condition: Thyroid Cancer

Marker genes (1):
- CD3D (CD3 delta subunit of T-cell receptor complex): experiment (PMID 34321197)

Cell type: T cell, Thyroid, Thyroid Cancer
Cell Ontology: CL:0000084
Papers: Characterizing dedifferentiation of thyroid cancer by integrated analysis. Science advances 2021 (PMID 34321197)
